GO Biological Process Annotations 2015
Organism: Homo sapiens
Source: Harmonizome

cellular response to testosterone stimulus: AACS, ELK1
  Any process that results in a change in state or activity of a cell (in terms of movement, secretion, enzyme production, gene expression, etc.) as a result of a testosterone stimulus. (Gene Ontology, GO_0071394)
negative regulation of t cell anergy: CD86
  Any process that stops, prevents, or reduces the frequency, rate, or extent of T cell anergy. (Gene Ontology, GO_0002668)
hair cycle phase: SPINK5, TGFB2
  The cyclical periods of growth (anagen), regression (catagen), quiescence (telogen), and shedding (exogen) in the life of a hair; one of the collection or mass of filaments growing from the skin of an animal, and forming a covering for a part of the head or for any part or the whole of the body. (Gene Ontology, GO_0044851)
sulfide oxidation, using sulfide:quinone oxidoreductase: ETHE1, SLC25A10, SQOR, SUOX, TST
  A sulfide oxidation process that proceeds via the reaction catalyzed by sulfide:quinone oxidoreductase. (Gene Ontology, GO_0070221)
regulation of microvillus assembly: ATP8B1, KLF5, PLD1, PODXL, RAP1GAP
  A process that modulates the formation of a microvillus. (Gene Ontology, GO_0032534)
circadian sleep/wake cycle: AHCY, NPAS2, TH
  The cycle from wakefulness through an orderly succession of sleep states and stages that occurs on an approximately 24 hour rhythm. (Gene Ontology, GO_0042745)
regulation of protein adp-ribosylation: KAT2B, TINF2
  Any process that modulates the frequency, rate or extent of protein ADP-ribosylation. Protein ADP-ribosylation is the transfer, from NAD, of ADP-ribose to protein amino acids. (Gene Ontology, GO_0010835)
phagolysosome assembly: CORO1A, MYO7A, P2RX7, RAB14, SRPX
  The process that results in the fusion of a phagosome, a vesicle formed by phagocytosis, with a lysosome. (Gene Ontology, GO_0001845)
hepatoblast differentiation: HHEX, HNF1B
  The process in which a relatively unspecialized cell acquires specialized features of a hepatoblast. A hepatoblast is a cell that retains the ability to divide and proliferate throughout life to provide progenitor cells that can differentiate into hepatocytes and cholangiocytes. (Gene Ontology, GO_0061017)
enteric smooth muscle cell differentiation: EDNRB
  The process in which a relatively unspecialized cell acquires specialized features of a smooth muscle cell of the intestine. (Gene Ontology, GO_0035645)
response to heparin: AOC1, EGR1, GPIHBP1, SFRP1, SLIT2, SOX9
  Any process that results in a change in state or activity of a cell or an organism (in terms of movement, secretion, enzyme production, gene expression, etc.) as a result of a heparin stimulus. (Gene Ontology, GO_0071503)
response to ddt: CCNB1
  Any process that results in a change in state or activity of a cell or an organism (in terms of movement, secretion, enzyme production, gene expression, etc.) as a result of a DDT stimulus. DDT, dichlorodiphenyltrichloroethane, is a chlorinated hydrocarbon pesticide moderately toxic to humans and other animals. (Gene Ontology, GO_0046680)
positive regulation of choline o-acetyltransferase activity: SORL1
  Any process that activates or increases the frequency, rate or extent of choline O-acetyltransferase activity. (Gene Ontology, GO_1902771)
putrescine acetylation: SAT2
  The modification of putrescine by addition of acetyl groups. (Gene Ontology, GO_0032920)
germ-line sex determination: MAP3K4, SOX9
  The determination of sex and sexual phenotype in an organism's germ line. (Gene Ontology, GO_0018992)
regulation of kinetochore assembly: RNF4, SENP6
  Any process that modulates the rate, frequency, or extent of kinetochore assembly, the aggregation, arrangement and bonding together of a set of components to form the kinetochore, a multisubunit complex that is located at the centromeric region of DNA and provides an attachment point for the spindle microtubules. (Gene Ontology, GO_0090234)
norepinephrine biosynthetic process: ATP7A, DBH, GATA3, INSM1, TH
  The chemical reactions and pathways resulting in the formation of norepinephrine, a hormone secreted by the adrenal medulla, and a neurotransmitter in the sympathetic peripheral nervous system and in some tracts in the central nervous system. It is also the demethylated biosynthetic precursor of epinephrine. (Gene Ontology, GO_0042421)
dtdp biosynthetic process: CMPK2, DTYMK
  The chemical reactions and pathways resulting in the formation of dTDP, deoxyribosylthymine diphosphate (2'-deoxyribosylthymine5'-diphosphate). (Gene Ontology, GO_0006233)
skeletal muscle satellite cell commitment: PAX7
  The process in which the developmental fate of a cell becomes restricted such that it will develop into a satellite cell. (Gene Ontology, GO_0014813)
steroid esterification: LCAT, SOAT1, SOAT2
  A lipid modification process in which a steroid ester is formed by the combination of a carboxylic acid (often a fatty acid) and a steroid molecule (e.g. cholesterol). (Gene Ontology, GO_0034433)
b cell lineage commitment: BCL2, PRKDC, RAG2, TCF3, TP53
  The process in which a lymphoid progenitor cell becomes committed to become any type of B cell. (Gene Ontology, GO_0002326)
striated muscle cell apoptotic process: GNB1, GNGT1, RPS6KA2
  A form of programmed cell death induced by external or internal signals that trigger the activity of proteolytic caspases, whose actions dismantle a striated muscle cell and result in its death. Striated muscle cells make up striated muscle fibers which are divided by transverse bands into striations. (Gene Ontology, GO_0010658)
negative regulation of cell volume: CLCN3, KCNMA1, SHANK3
  Any process that decreases cell volume. (Gene Ontology, GO_0045794)
galactolipid catabolic process: GALC, PNLIPRP2
  The chemical reactions and pathways resulting in the breakdown of galactolipids, any glycolipid containing one of more residues of galactose and/or N-acetylgalactosamine. (Gene Ontology, GO_0019376)
caveolin-mediated endocytosis: CAV1, MAPK1, MAPK3, MLC1, PACSIN2
  An endocytosis process that begins when material is taken up into plasma membrane caveolae, which then pinch off to form endocytic caveolar carriers. (Gene Ontology, GO_0072584)
neurofilament bundle assembly: NEFH, NEFL, NEFM
  The assembly of neurofilaments into bundles, in which the filaments are longitudinally oriented, with numerous crossbridges between them. Neurofilament bundles may be cross-linked to each other, to membrane-bounded organelles or other cytoskeletal structures such as microtubules. (Gene Ontology, GO_0033693)
regulation of endodermal cell fate specification: DKK1, DUSP6, HNF1B, MESP1
  Any process that mediates the specification of a cell into an endoderm cell. (Gene Ontology, GO_0042663)
micturition: ADRA1A, KCNMA1
  The regulation of body fluids process in which parasympathetic nerves stimulate the bladder wall muscle to contract and expel urine from the body. (Gene Ontology, GO_0060073)
uterus morphogenesis: NIPBL, STRA6, WNT7A, WNT9B
  The process in which anatomical structures of the uterus are generated and organized. (Gene Ontology, GO_0061038)
mitochondrial asparaginyl-trna aminoacylation: DARS2
  The process of coupling asparagine to asparaginyl-tRNA in a mitochondrion, catalyzed by asparaginyl-tRNA synthetase. In tRNA aminoacylation, the amino acid is first activated by linkage to AMP and then transferred to either the 2'- or the 3'-hydroxyl group of the 3'-adenosine residue of the tRNA. (Gene Ontology, GO_0070145)
